Gene list: apoptotic DNA fragmentation (GO:0006309)
Species: Drosophila melanogaster
Database: FlyEnrichr library GO Biological Process GeneRIF Predicted zscore
Set type: genes predicted for the term from their co-expression with genes already linked to it

Genes (31):
- SuUR (Suppressor of Under-Replication)
- SoYb (Sister of Yb)
- Traf6 (TNF-receptor-associated factor 6)
- Cul1 (Cullin 1)
- cact (cactus)
- Kdm4A (Lysine demethylase 4A)
- Utx (Utx histone demethylase)
- Pc (Polycomb)
- Hpf1 (Histone PARylation factor 1)
- Mad (Mothers against dpp)
- lola (longitudinals lacking)
- mol (moladietz)
- ago (archipelago)
- Hel25E (Helicase at 25E)
- alpha-Cat (alpha Catenin)
- pho (pleiohomeotic)
- Sfmbt (Scm-related gene containing four mbt domains)
- retn (retained)
- mbt (mushroom bodies tiny)
- pea (peanuts)
- aPKC (atypical protein kinase C)
- Cdc6 (Cell division cycle 6)
- IKKepsilon (I-kappaB kinase epsilon)
- ebi (ebi)
- Cbl (Cbl proto-oncogene)
- Apc2 (Adenomatous polyposis coli 2)
- Atg5 (Autophagy-related 5)
- chm (chameau)
- MED24 (Mediator complex subunit 24)
- Abp1 (Actin binding protein 1)
- Su(H) (Suppressor of Hairless)
